Set: Atherosclerosis (part 1 of 2)
Species: Homo sapiens
Database: Harmonizome dataset CTD Gene-Disease Associations
Description: A thickening and loss of elasticity of the walls of ARTERIES that occurs with formation of ATHEROSCLEROTIC PLAQUES within the ARTERIAL INTIMA. (Experimental Factor Ontology, EFO_0003914)
Link: http://ctdbase.org/detail.go?type=disease&acc=MESH:D050197
Set type: disease
Association: gene-disease associations by manual literature curation
Measurement: association by literature curation

Genes (5444):
NPC1, CNR2, PLA2G2A, AGER, IGF2, CYP27A1, LTA4H, SOD2, SOD1, HSPA1B, AHR, TNF, PLAT, LDLR, APOE, HP, CYBA, ALOX5AP, MMP1, VCAM1, NOS2, NOS3, PARP1, IFNG, LPA,
ICAM1, VEGFA, ABCA1, PTGS2, TTPA, CRP, ABCG5, TRPV1, SIRT1, APOA4, CCL2, CCL3, CCL4, GSTM1, SERPINE1, PON1, ADIPOQ, PPARG, ALOX15, HRH1, AGT, IL6, TLR4, ESR1, ATHS,
SOCS3, FASLG, ALOX5, STAT3, CAT, MAPK1, CASP3, TGFB1, BAX, MMP9, RELA, MAPK3, BCL2, IL1B, MMP2, EDN1, AKT1, IL10, HMOX1, CXCL8, NCF1, FOS, CDKN1A, NFKBIA, NFKB1,
HSPA5, TP53, FAS, APP, HMGCR, GPX1, JUN, CASP9, PPARA, CD36, LEP, CCN2, COL1A1, CYP1A1, APOA1, LPL, CYP3A4, ACTA2, EGR1, FASN, IL1A, SELP, SREBF1, MYC, IL4,
NFE2L2, SPP1, IGF1, TIMP1, CCND1, HIF1A, DUSP1, CREB1, DDIT3, CYBB, CASP8, ABCB11, CYCS, CXCR4, CTNNB1, BDNF, PPARGC1A, CPT1A, CEBPA, GSR, MAPK8, CCL5, ALB, TNFSF10, SCD,
GSK3B, TFRC, PCK1, F3, NR1H3, INS, CAV1, PECAM1, SCARB1, SLC2A4, IL12B, ATF3, CXCL1, NOX4, CYP2E1, BCL2L1, GPAM, EGFR, CDKN1B, TIMP2, MMP3, TNFRSF1A, CXCL2, ABCB1, APOB,
PLAU, NQO1, GSTP1, HSPA1A, HSPD1, PCNA, MTOR, MYH7, CXCL10, NPPA, VIM, CYP7A1, ABCC2, IL2, GFAP, F2, MPO, TH, MT1A, RAF1, CD14, CLU, COL3A1, ACE, ATP5F1B,
PRKCA, HSP90B1, CEBPB, CYP2C9, SMAD3, CYP1A2, PRKCD, RAC1, ENO1, XBP1, JUNB, NPPB, HGF, NOS1, HMGCS1, FN1, HSPB1, ACTB, MAPK14, IRS1, MT2A, LCAT, GJA1, STAT1, XDH,
MAPK9, SELE, NGF, MAP2K1, SLC2A1, ABCG2, NR3C1, ACACA, GAPDH, IL18, NR4A1, ATF4, ID2, FOXO1, RXRA, KDR, FGF2, CD44, PIK3R1, RB1, AGTR1, BIRC5, NR1I2, CTSD, NPY,
PRKAA1, GADD45A, TIMP3, GCLM, STAR, ITGB2, SGK1, TK1, HMGCS2, FOSB, E2F1, G6PD, ABCC3, CYP1B1, PDK4, IGFBP3, SMAD2, CD68, BECN1, DNMT1, IGF1R, PTGS1, ACOX1, CDK1, EDNRB,
EEF1A1, PKLR, NR1I3, ME1, CAMK2A, NCF2, CSF1, EIF2AK3, CXCL12, EIF4EBP1, NDRG1, PRKCE, CDK2, ITGB1, SLC2A3, ACO2, CSF2, ANXA2, THBS1, LITAF, ABCC4, ITGA2, ADM, CCNB1, GSTA4,
AQP3, TOP2A, IL12A, PLAUR, HOMER1, FBXO32, POR, CTSB, UGT1A1, GSTM3, ACSL1, S100A4, NFKBIB, UCP1, BIRC3, TF, G6PC1, KLF4, EDNRA, UCP2, SRC, XIAP, OLR1, FOSL1, INSIG1,
HSPA9, IRS2, COL4A1, CALR, HSD11B1, PDGFB, MDM2, ATP2A2, CP, ACADM, PKM, S100A8, CRYAB, INSR, IKBKB, JAK1, APAF1, PTK2, BAD, CASP12, CASP7, SERPINB2, UCP3, LIPE, TLR2,
ANXA3, BID, FOXO3, PRDX1, MAP2K2, CFLAR, IGFBP2, ITGAM, ACACB, GSTA2, S100A9, MMP7, CALCA, FABP4, CREBBP, LIF, GSN, G0S2, RPS6KB1, AGTR2, ODC1, PPP1R15A, ALDOA, IL11, MYH6,
PRDX6, UBE2C, CDK4, RGS2, PLA2G4A, TNFSF11, TAC1, CDH1, CASP6, CKM, SNCA, IL5, CDC42, CD40LG, MMP13, REN, ROCK1, CX3CL1, MBP, INHBA, ALDH3A1, CASP4, ADRB2, LEPR, CCNG1,
VWF, CCNA2, GCLC, C3, TXN, AVP, SLC2A2, ACLY, LIPC, PRDX2, ANXA1, PDGFA, PFKL, TRAF6, HNF4A, PPARD, GCG, COL1A2, HSP90AA1, RPS6, IL1RN, HBEGF, TGFB2, HSPA8, ADIPOR2,
DGAT1, CASP1, TGFBR2, CDC25A, DUSP5, GSTA1, BNIP3, H2AX, SULT1A1, LHB, SDC2, PRKCB, NFE2L1, SLC40A1, NUSAP1, MAP1LC3B, HSP90AB1, SLC2A5, PPBP, ABCC1, ARNT, LCN2, F2R, POMC, SP1,
HRAS, MYH10, MCL1, PRL, DUSP6, PDIA3, FTH1, GPT, FABP5, RETN, TPI1, SOD3, ID1, ERRFI1, MTTP, CYP2D6, ALDH1A1, GSTT1, CXCL5, ACADVL, ACADL, ELK1, KLF9, CALCRL, CCNB2,
IGFBP5, FSHB, SQSTM1, RELB, MKI67, TFAM, ACHE, GPX3, FADS1, SLC1A2, AR, KLF5, PDGFRB, CD86, IL2RA, MAOA, CEBPD, MME, GPD2, SREBF2, ATF6, FGF1, OGG1, ABCG1, GPNMB,
CCNE1, NAMPT, YWHAE, CSRP3, HPGD, ECI1, THBD, CCND2, GRIN2A, ANGPT2, VCAN, GOT1, TRIB3, RHOA, EPHX2, KRAS, P4HB, HADH, CDKN1C, APEX1, AQP4, BTG2, GUSB, S100B, KNG1,
PTX3, HMGB1, TGFA, MAP2K6, PTP4A1, MT3, SUCLA2, AQP1, SLC16A1, ATM, SLC27A2, TXNRD1, ACSL5, FKBP5, BCL2L11, BIRC2, PTGES, BMP2, CRH, CD4, NR1H4, RRM2, COL18A1, SNAI1, CYP7B1,
PHB1, SLC11A2, COL6A2, MGST1, KLF6, TJP1, CIDEA, ANGPT1, FMO5, HSF1, THRSP, CDKN2A, GCK, SPARC, PRKAR2B, DGAT2, DIABLO, BACE1, FADS2, WEE1, ENPP2, BAK1, ASS1, GRIA1, PTEN,
GDF15, CCL20, CYP2B6, VDR, BHLHE40, BNIP3L, CENPF, FAM107A, SERPINE2, AREG, HSPA1L, PPP1R12A, CD40, RHOBTB1, SHMT1, RAMP2, ARG2, IGFBP4, ABCC5, CES1, PENK, DHCR7, HSD11B2, CDC20, AURKA,
EIF2S1, IGFBP1, VASP, CKS2, LDHB, GATA3, ATP2B1, MYLK, SERPINH1, DNMT3A, JAK2, EGR3, ETS2, MMP14, GSTM2, ERN1, VDAC1, WNT4, GADD45B, FABP1, ALAS1, LTF, MT-CO1, SLC7A11, POU5F1,
PGD, DDIT4, NDUFV1, ASNS, IDH3A, RND3, PPP1CB, ITGB3, FABP3, ATP5F1A, ASPM, TXNIP, TNFAIP6, KLF2, IER2, CTSK, FGF7, EIF5, ALDH2, SMAD1, CLK1, RARB, CYP11A1, CHEK2, GHR,
ATP1A1, ESR2, BRCA1, CFL1, SERPINA3, EFNB2, DSC2, HDAC1, CKB, FBP1, GAL, CKS1B, GAD1, CCR2, ADORA2A, ELOVL6, CNR1, SYNE1, GSK3A, SLC15A1, STAT6, SLC39A14, DUSP10, ARG1, HSPH1,
EMP1, MAP3K1, GRIN1, RUNX2, SLC25A20, ADAMTS1, MGP, GLUL, BCL3, PDHA1, NEDD4L, NR1H2, SLC1A4, CCNL1, RAD51, AKT2, CAPN2, FTL, B2M, CITED2, DNAJB9, OSBPL1A, NRN1, MSMO1, ACAA2,
TPM3, CPT1B, DNMT3B, ALDOC, KCNH2, ECE1, PML, PNPLA2, LTB, GPX2, COX5B, FOSL2, BBC3, LRP1, COL6A3, THRA, GGT1, ADRB1, PRODH, PTK2B, CCL11, ZFP36, HSPE1, GPX4, ENO3,
GHRL, ACO1, IL1R2, PGK1, CAV3, ANXA5, ARPP21, COX5A, SORL1, BIK, TGFBR1, NFIL3, FGFR1, GSTO1, IL6ST, PER2, EPOR, ANPEP, RAMP1, IRF9, TAGLN, FLT1, ECH1, GH1, WNT5A,
ACAT1, NR4A2, MB, CAMK4, BAG3, PSAT1, FOXP3, COX17, OAS1, MUC5AC, ANGPTL4, CCN1, DNAJB4, CALD1, RYR2, SORT1, SRXN1, AKAP12, TGIF1, AIFM1, FST, CXCL9, CCND3, FDFT1, CD151,
CFTR, KCND2, TNFRSF11A, CCN5, PLA2G7, CCNA1, ZWINT, RPSA, CAPN1, PIK3CA, PIM1, IRF1, ELOVL3, PLK4, LBP, NRF1, CCL7, LOX, CYP17A1, KIF20A, ITGA6, MIF, IL13, LAMP2, VAV3,
LAMP1, SLC22A5, CYP26A1, CCNG2, CFD, LTA, FKBP4, DCLK1, JUND, RGS4, RORC, HPCAL1, TYMS, MSR1, NOX1, ACTG2, PGF, CASP2, CTSS, NFKB2, NEDD9, UBC, IFIT1, S100A6, RPS16,
CAMKK2, UGT1A10, PDE4B, MAL, MYL9, CXCL3, EFNA1, HES1, DES, MAFF, UGT1A7, TTR, RSAD2, ABCD3, SAA1, PSMB6, ETFA, ORM1, SELENOP, TSC22D3, TNFAIP3, LDHA, S1PR5, CFB, MAP2,
PFKFB3, NME1, PRKCZ, NTS, TNFRSF1B, HSPA4, ADAM17, INSIG2, ITGA3, H6PD, PPIB, RAD50, STMN1, OCLN, TNFRSF11B, XRCC1, IFRD1, SELENBP1, MAPT, CACNA2D1, ACADS, MIR146A, FGA, HIPK2, MT1X,
C1S, CD9, CCK, ADRB3, RARA, COL14A1, FDPS, ID3, IL6R, ETFB, TM4SF1, SLC22A7, PLCG1, DLGAP5, GSTA3, ACTC1, DIO2, PMAIP1, SKP2, PLG, NOTCH1, EEF2, COL6A1, HMOX2, ARRDC3,
GPC1, HNMT, STAT5B, SERINC3, DMBT1, PIK3R3, HIGD1A, SLC39A10, EZR, IL33R, AKR1A1, GDNF, TERT, PHLDA1, S100A11, ARHGDIA, RASD1, TGM2, IDI1, RHOB, PTTG1, CYB5A, H19, ANKRD12, CS,
KEAP1, CDC14B, PRPS1, PF4, KLHL24, CLDN1, HPRT1, CCNE2, EIF4G1, STAT2, PHGDH, IDH1, KLF10, SLCO2B1, GPD1, DBP, BUB1, MARCKS, CEP55, KRT8, CSF3, PYGL, IFIT3, CTH, TTK,
TNFRSF10B, PDK1, PDCD4, ABCB4, ALAD, BMP4, CIRBP, LPIN1, PRKACA, EGLN1, PLS3, NOCT, MAP3K5, C1QB, SLCO1B1, NDRG2, SQLE, IL1R1, PLD1, MCM5, CYP3A5, EGF, SLC27A1, SAA3P, CROT,
IVNS1ABP, TUBB2B, KNTC1, COX6A1, HHIP, FLOT1, MYL1, NUDT4, MYH11, EGR2, ADORA1, RAMP3, DNAJA1, GADD45G, OPRM1, DNAJB6, HSD17B10, CDKN2B, PPP3CA, DRD1, APOC3, MTHFD2, RACGAP1, ACTA1, CYP19A1,
SOS1, MYL2, OGT, PTGIS, ANKRD1, MELK, TNFAIP2, PER1, E2F8, GLS, SLC30A3, ALPL, TNC, DRD2, ACADSB, GNA12, SLC38A4, RPS10, CDK6, YWHAG, TRAF2, CAPG, NQO2, P4HA1, TGFB3,
MAD2L1, PON2, ACP5, F5, PLLP, RNF14, SIVA1, MYO1B, DLD, EHHADH, EPAS1, AKR1B1, ISG20, TMEM97, CPS1, NTRK2, TKT, CHAC1, ACTG1, P2RX4, PRKD3, SULF1, RSRP1, ADIPOR1, PTGES2,
KCND3, CREM, HMGB2, SFRP2, MT1E, NUF2, PTGDS, CPT2, SDC4, TUBB3, EIF2A, CDC25C, ATP5PD, LRRFIP1, STIP1, MAOB, UGCG, KIF2C, MGMT, NDC80, MX1, ATF2, HTR1A, PXDN, BCL6,
CDKN2D, PLCB4, PLTP, CAMK2B, SMOX, TSC2, BDKRB1, EIF1AY, UGT1A6, UGT1A8, ITPR1, RAN, PCK2, ARC, TNFSF9, LGALS1, SFTPB, POSTN, SLC39A8, MCM2, H4C8, CAPZB, STC2, FYN, BDKRB2,
IFI44, PMEPA1, GZMA, DDX17, BMAL1, COL5A1, FGFR4, TEK, VEGFC, CHUK, GSS, NASP, STEAP4, PTHLH, DPT, CYP46A1, MFGE8, TPX2, PGR, PLPP3, EP300, HSPA2, DBF4, VEGFD, ALAS2,
MXD1, NR2F2, MAP2K3, TFPI, S1PR1, TNFRSF12A, GRIN2B, TSC22D1, FMO1, BCL2A1, EPHA4, MAP3K4, ALDH3A2, GCH1, THY1, NRG1, OXT, PRLR, GSTK1, QSOX1, IRAK2, IFITM3, PABPC1, ACSL6, NR1D1,
KIT, CDCA8, ECHS1, CENPE, LIFR, CALM1, CSF2RA, KCNK5, CAV2, AGR2, UBB, RPLP0, MBL2, LIPG, SUCLG1, NCOA2, SLC30A1, CTSL, CSF1R, PHLDA2, COX4I1, UGT1A9, CLEC4E, SERTAD4, TPM1,
ITGAX, CHI3L1, MRAS, CACNA1C, KCNJ8, SRGN, NR1D2, MAT2A, CENPA, SPC25, CEACAM1, MYO5B, CYP2C8, UCHL1, CDKN2C, WFDC2, ENDOG, GPAT3, PDPK1, VDAC2, DHFR, CDCA3, DCN, GAP43, TAP2,
CLMN, SLC25A33, ENTPD1, GALK1, KIF4A, SLC3A2, KLF13, TRIM63, PCCA, HLA-DRA, EPHX1, PSMD12, SIRPA, CDH13, SLCO2A1, CNN3, TES, VTN, SDHA, VCL, YWHAZ, SERPINB8, RPL32, PHYH, PIGA,
LY6E, FADD, MGLL, SYP, TBX3, DENND2B, CKMT2, FGG, DHCR24, USP18, PTPN6, RAB31, NUPR1, SLC31A1, S100A13, RUNX1T1, LYPLA1, LGALS3, PLP1, MCM7, PLEC, IRF7, PAK3, TFEB, STAT5A,
CYP4A11, CD24, RPS6KA1, CSRP2, CDC25B, ADAMTS2, RAB15, TFF1, MLXIPL, COX6C, ITGB3BP, KITLG, PDE4A, OPRK1, PLK2, CYP11B2, FOXM1, KPNA2, DHRS3, KIF23, ACOT1, ISG15, SFPQ, CTSH, IGFBP7,
CCL22, SLC5A1, ATG5, CYP24A1, FBN1, CHAT, SELL, GBP2, HOPX, TANK, SARDH, MBD1, BST2, MAP1B, LAMB3, FGB, APOC1, GRB10, CD80, NTRK1, TCF15, MRPL18, PBK, PTPN1, SESN1,
SLC12A2, BTG1, CA2, FOXP1, PSMA1, NR2F1, SNAP25, GRB2, SLC4A2, NEFM, TCF4, SLC15A2, ACOT7, SLC1A3, ERCC1, PLIN2, EPCAM, EREG, EPO, FAT1, CKAP2, TRADD, EEF1G, GUCY1B1, AHCY,
GNB1, PRKAA2, SLC16A3, IRAK1, PAICS, PCF11, SH3KBP1, FGL1, RPL17, SAA2, PDIA4, PRPF6, NDUFB11, ITGB5, CLIC4, KRT18, TRAF1, TCP1, HADHB, TIPARP, RNASEH2A, EFHD1, NANOG, CSF2RB, ATP5F1E,
SCGB1A1, HACL1, PELI1, EFNB1, GAS2L3, PPIH, DAPK2, MUM1, HPCAL4, NDUFS2, COPE, RPS27A, SULF2, DFFA, FABP2, SLC6A9, APCS, NUCB2, HNF1A, UHRF1, LMNA, MCM6, PTCH1, PPARGC1B, PTPRC,
SLC6A13, FBXO30, DFFB, MMUT, FXYD5, IDO1, SPARCL1, EIF4B, AHRR, TALDO1, PLA2G6, HDAC3, HDAC4, PRF1, ATP5PO, APOA5, CTTN, ITIH4, NDUFV2, PERP, CCPG1, BMF, HSDL2, CD55, HAMP,
CYP8B1, GSTM5, CBS, SLC22A2, IER3, SCD5, HSD17B7, SLC8A1, MAP2K4, MVP, SLC25A4, DNAJB1, SLC20A1, PRTN3, IGSF1, HCRT, TOB2, ATP2A3, ROBO1, PHLDB1, TSPAN4, DLST, UNC5B, RHOU, ENG,
BMP1, ST13, RPL10, HSD3B1, BGLAP, NHERF1, SLC22A4, ZFP36L1, TACC3, TRIP13, AKIRIN2, GGTA1P, VBP1, DKK1, BHMT, ACSS2, HBP1, RPA2, NCAM1, BMP6, TNNI3, NUCLEOLIN, ST3GAL1, DUSP8, PTH1R,
STAT4, IL17A, IFI35, SH3BGRL, NDUFA13, CSPG4, ADAMTS4, DNAJC9, SASH1, AFP, OAT, SESN2, APOD, AMPD3, SMAD4, TPM4, TNFRSF9, MUC1, MYBL2, CRAT, SLPI, GCNT2, LY96, HSD17B12, CTF1,
DLG1, CMBL, SOX18, ERBB4, CASP10, POU2F1, FGFR2, CREB3, GRN, PHF19, PSMB5, SYNPO, BCL6B, PLOD2, DLG4, JDP2, RTN4, RNASE4, MCM4, PMP22, CALM2, PDX1, NFKBIE, OTC, RPS6KA5,
HAO2, POLE2, MAP3K8, HMGA1, ALPK3, SCNN1A, CD38, SLC22A3, MYD88, NPM1, THRB, ADCY9, USP9X, FGR, TBK1, DDB2, ANKRD37, MMP8, ETV5, BCL10, IDE, NR0B2, PPIA, DAB2, SHC1,
HSD17B4, DPP4, WDR19, ENO2, ATP1B1, ITGB4, EGLN3, REL, FGF21, ECT2, C4B, IL1RAP, FZD2, APLN, MAP3K6, RBPMS, BMPR2, KLHL21, NDUFB2, COX15, COX7A1, ARHGAP5, LACTB2, COMT, BUB1B,
ITGAV, VNN1, LAMC2, ADRA1B, SLC23A2, LXN, SPON1, NME2, PDLIM1, H2AC6, PGRMC1, PDE4D, LIN7C, FBXL5, H2BC14, SEC13, MFAP5, PNLIPRP1, ST6GALNAC5, DDC, CAMK2G, RPA3, PLA2G1B, PRDM2, ZFAND5,
CDC45, PDLIM5, ELF1, DEFB1, BDH1, H3-4, CD8A, FANCD2, CNN1, EIF4A2, PAK1, SLC9A1, PLK1, UGT1A3, RFC2, MGST3, PPP1R2, SLC20A2, SELENOM, PDK2, SPDL1, ERCC5, PSMD1, SLC39A4, GFRA1,
ATP6V1A, GOT2, LSM6, CTSA, SLC22A23, CDC73, NMNAT1, CHEK1, NFKBIZ, SLC29A1, SLC4A4, TMSB4X, NPHS1, MYLIP, TPD52, FOXA1, SERPINB1, MYOD1, BTF3, ARL4D, PMVK, NDUFA5, CXCL16, BMI1, SLC2A9,
ZFAND2A, CGB3, PRC1, NEFH, CIDEC, JUP, KIF15, NDUFB4, GYS1, TNFAIP8, PRMT1, IFITM1, REG3G, ERBIN, MYH2, NCOA1, RXRB, BMP7, RAB27B, ANTXR1, TRAF3, ATP5MC3, CTNNAL1, SEMA5A, SIRT2,
TNFSF12, PTPRE, STIL, MET, HBB, GLO1, SLC7A2, PDE4DIP, BACH1, MDK, F10, CCNF, KIF11, CD74, CDC6, CBR3, SOX4, MCCC1, NDE1, PLCL1, MS4A7, HSF2, ZKSCAN1, PLIN5, ABTB3,
RMND5A, MTF2, CRHR1, TNFRSF21, CD59, ACKR3, NCAPH, FXYD3, TPR, ELF3, NDRG4, PAK2, NDUFAB1, ARAF, MAP3K14, PDGFRA, SCRIB, INPP5F, PYCARD, CCR5, MT1G, ARRB2, NPR3, SHCBP1, TOB1,
AKR1D1, TLR3, UBE2L3, SMAD6, PSEN2, DNAJA4, GMFB, ADAMTS5, RRBP1, ANXA4, NRP1, SLC10A1, DCX, CLK3, GPCPD1, PCSK9, HSD17B3, PIK3CD, UGT2B17, S100A10, SMAD7, PPP3CB, PRKD1, IL4R, IL2RG,
CACNA1D, NRTN, FAM107B, SPC24, SLC22A1, PRIM1, WARS1, COL5A2, CD83, SNAI2, HERPUD1, GRIA2, CSRP1, ELOVL5, ATP6V1E1, PROZ, IFNB1, AVIL, COPB2, SPHK1, GYPA, SOX9, AMHR2, LRR1, LAP3,
SMPX, PC, EHMT2, EEF1A2, PEBP1, MCAM, DACT1, BAG1, CBR1, PSRC1, ETV4, C1R, RPS6KA3, PTGFR, RRAS, TRPC6, SPRY4, LIMA1, PKP2, FOXA2, LY86, CD274, PPM1B, SERPING1, RPS8,
ETFDH, TUBA1A, UGDH, PDIA6, BTN3A1, EIF4E, LPAR1, CPE, ELN, GNAI2, SLC18A2, TMEM37, MAP4, TSKU, GRINA, MSLN, TRIB2, DAXX, RPS6KA2, H4C16, CACNA1A, LMO7, SRSF3, PCOLCE, CYC1,
AGXT2, ULK1, EIF1AX, ERC2, HIPK1, SLC25A19, OGDH, CSNK2A1, CD69, TUBB2A, ABL1, BCAS2, SERPINC1, NR4A3, GAS6, ANXA10, POLR2G, MMD2, OTUD5, GNAS, XRCC6, PLOD3, PPAT, AFF4, ADCY7,
NNMT, PLPP1, SEMA3C, IQGAP2, TGFBI, PPP1R1B, PLK3, CA3, TFPI2, MECP2, IL7R, NFIX, PPFIBP2, FABP6, PKMYT1, DEPTOR, MYH14, BST1, RPL28, SEMA4D, PIP5K1B, GSTT2, SOCS2, CDC34, PAH,
HNRNPA1, PRIM2, FBP2, HSD17B11, CLIC1, AXL, SKAP2, HCAR2, MAPK11, RAPGEF4, PLAAT3, CACYBP, FBLN2, CARTPT, RAD23A, CD47, PPP2CA, MYO5A, SULT2A1, TANC2, CLEC3B, H1-2, MIR21, DAPK1, JAG1,
SEC61A1, SMPD4, GSDME, GNE, RPS27, RPL7, HDAC5, BIN1, TFAP2A, IFIH1, AK3, ASL, NXF1, DGKA, SLC10A2, MAP2K5, GYS2, LGALS8, CRK, FSCN1, SLC39A7, GDF10, GLI2, HIVEP1, BAZ1A,
TXN2, AK4, MMP12, ALDH1A3, GLUD1, DSP, GNA13, AGRN, SLC7A7, RPS3A, LRG1, SOX11, E2F3, ST3GAL5, XRCC5, RPL6, CEBPG, DDAH1, SORD, FGF9, EIF5A, PRNP, FXN, MR1, PALMD,
EXOSC4, EEF1B2, GPRC5B, LGALS9, JCHAIN, TSC22D2, DSG2, MATK, DEDD, FNTA, SLC7A5, NR3C2, ANAPC4, PPDPF, GPR176, PPP4C, KCNG1, WBP1L, FCER1G, RIPK1, MKNK2, PDHB, STK11, CSNK1D, UQCRC1,
SRSF5, SLC25A5, RPL23, HTRA2, NFIC, ABAT, SC5D, IKBKG, LIG1, ATF5, PGAM1, RRAD, FOXN3, TMTC2, ITGB7, MAT1A, PIP4K2A, ABHD1, MXD3, DNAJB2, SESN3, RASGRF1, TRIB1, PBX2, TIMM8B,
SLC44A1, GABPA, ARRDC4, RPLP1, PEMT, STK17A, ERBB2, RPS14, CIDEB, KDM4B, FAIM, BASP1, CDCA7, CHPT1, PBX1, H2BC21, APLP2, GM2A, COL2A1, IDH2, CD247, BCAS1, NLRP12, RAC3, QTRT1,
ERO1A, NID1, CXADR, FGF10, KAT2B, FBN2, DAP, CDK5, PDK3, RASA3, CHRNA1, SH3GLB1, CCAR1, ZFPM1, TIMP4, GRIK2, MMP16, WDR26, VLDLR, NPTX1, SLC39A1, PLXNB2, EIF2B4, FRMD6, MBD2,
CLIP4, PARVA, HADHA, TNFRSF10A, CDKN3, UNG, UGT2B7, DCK, ARL6IP5, NIBAN1, SLCO1B3, NEK2, RASSF1, GSTM4, DNAJC3, SLC1A5, DUSP4, FLRT2, PPID, CHCHD10, PPFIBP1, GALNT3, EIF4EBP2, COL15A1, FGFBP1,
C4orf46, RGS16, RORA, CYP4B1, HELLS, UBE2R2, MYL3, PELI2, PI4KB, BOK, PRDX5, RAC2, IL2RB, MSN, ILK, TAP1, ETS1, NT5E, PLCH1, BCAP31, PNLIP, TUBA8, CDCA7L, NHERF2, AOC3,
NPAS2, VIPR1, GPI, COX8BP, TBX21, CNTN1, LY6D, SEC62, CEL, LRP2, PYGM, RHOC, WSB1, FOXQ1, FAH, BGN, SLC6A4, WT1, AKR7A3, NPC2, NUP107, SERPINB5, VHL, TMED7, ADORA3,
HDAC2, NCAPG2, BAMBI, HNRNPH2, LOXL2, RHOD, PVALB, SPON2, CCT2, CLSTN2, PDLIM7, ATP11A, LIPH, EIF4A1, METTL3, KL, PI4KA, ATRX, ALDH6A1, PRDX3, IGFBP6, NFATC4, EFHD2, PKIB, ARPP19,
JAK3, HLA-C, CYP2C19, AKAP13, CHRNE, IL12RB1, MYOG, CAVIN1, SLC38A2, DBI, ADA, MVD, GATA4, TPD52L1, ROCK2, CDCA5, EDN3, AS3MT, MX2, CHRM2, CTSE, IP6K2, MAPKAPK3, CTBP2, GLRX,
GALNT1, NPL, VEGFB, CENPM, TRA2A, NDUFA3, SLC39A6, RPL13A, PCLAF, CCN4, TOR3A, RAI14, LAMA4, ALPI, RAPGEF5, AIF1, LYZ, CDH11, OLFML3, TMX4, COX11, MYOM1, NRAP, HRH2, ESPL1,
E2F4, ZBTB16, NSDHL, ECI2, MIA, GREB1, SMC2, MTF1, CASQ1, NBEA, AQP9, CST3, PROC, XRCC3, KIFC1, CCL17, PLSCR1, AK2, GAD2, RPS19, POLD1, TUBA4A, ADCY6, FANCC, EPHA1,
DHRS9, ASGR1, KCNJ6, KLF12, IRF8, STXBP1, PRKCQ, CDC42BPA, MAPK7, TNNT2, GAST, ITGA4, NAPEPLD, CD27, MTPN, RICTOR, MRPL16, MTUS1, CHKB, TST, ATP6V0B, GNB4, TCF19, NRG4, EPHB4,
ZFAND6, SHISA5, UGT1A5, SEPTIN6, RASAL2, CELA2A, GPR88, RAB3C, PLAC8, ITGB8, PNN, CPD, TRIM24, ABHD5, GNB2, POLE, TRAF5, ZAP70, ZWILCH, OGN, TM4SF4, CAMP, MAPRE1, AACS, MBNL1,
CLTB, S1PR3, MYOF, TNIK, BZW1, CDH2, A2M, SFRP1, CAMK2D, PRSS8, GTSE1, TBXAS1, TNS1, EEF2K, MRPS17, RUFY1, SH2B2, METTL8, PLCB1, SLC1A1, CADPS2, NECTIN3, SLC6A12, CUX1, ANGPTL2,
DBT, TAF1D, GCKR, MPEG1, PIGR, SLC12A1, ITPR2, RBMS1, AURKB, MOBP, UPF2, CD84, CAP1, UVRAG, SPINK5, GUK1, MRPL4, RNMT, PSMB3, PDZK1, IL7, TMEM47, HK2, RXRG, TOP1,
IGF2R, PSMB8, CALB1, TFDP1, POLB, SHH, PRKN, TNFRSF19, GATA2, ITGA1, ABLIM1, N4BP2L1, NEIL3, SLC12A4, PTPN3, RARRES2, NUDT1, ATXN3, SLC12A3, CCR4, DLK1, KLK3, GJB2, HAL, HPCA,
TEAD1, P2RY12, STK38L, FUT4, MT1M, CD22, GRPEL2, PDZD2, ELMO1, CCDC88A, INHBC, TNFSF13B, GBP4, PAM, PSMA2, DHRS4, UBE2I, CES3, HTR3A, CSK, UBA52, RAD54L, UBE2J2, CLPS, EXOSC2,
SLC7A8, TFDP2, AHSP, SGK2, ACTR3, WWTR1, MARCKSL1, TYRP1, SLC25A3, CYB561D1, ALDH4A1, LTC4S, CCR6, TOPBP1, ATP7B, PSMB9, CDT1, RARG, OSMR, PTGER2, UBE2T, GLB1, MAPK12, RABGAP1L, NPPC,
COX6A2, CD52, PLAA, TFAP2C, CAVIN2, KRT15, LSR, ECM1, CLCA1, GGH, PFKFB4, GNG11, CX3CR1, CSE1L, TRIM16, PTPRG, SMARCA2, DTYMK, NEIL1, RPS26, CMTM5, HLA-E, ECHDC2, SURF1, GDE1,
GFPT2, DAPP1, PRICKLE2, RNF213, RPL18, FKBP3, GEM, LCK, SERPINF1, HAS2, PSMC5, GNAI1, C1QA, SAT1, PTH, CFH, HTATIP2, PAPSS2, IL23A, ADH1A, SLC6A6, SLC6A8, IL3, ADCY5, NID2,
NRCAM, H4C3, APRT, PLCE1, TJP2, RHOQ, ARHGEF7, SLCO3A1, COX7C, ELOVL2, FCHO2, BPIFA1, MRPL53, RPL7L1, RBP1, USF2, DDX18, WNT10A, TCEAL9, PCDH18, NRIP3, REST, ARPC4, COXFA4, SLC30A5,
RPLP2, TM6SF1, DEPDC1, ST3GAL2, PLEK2, NAP1L1, NOL3, PTMA, VIP, ID4, HTR2C, ITGAL, EVI2A, BBOX1, RGCC, HCK, CREG1, GAB1, MMD, SET, PPP3R1, IL17RB, TACSTD2, NFATC3, PPP1CA,
NCAPD2, GBP1, GRIA3, RFC3, GMNN, CXCL14, RUNX1, CES2, FKBP10, TMC5, GDI2, BCO1, CD5L, PTGIR, MPZL2, TMEM45B, NDUFB6, SP4, ASGR2, WLS, SBNO1, QKI, PLIN4, QPRT, RALGPS2,
IRF4, STXBP6, SAA4, RPS9, PRRC2C, LIN7A, ARNT2, COTL1, SGO1, RPL27A, TCF7L2, FGL2, ARF1, MAFG, BRCA2, CYP51A1, PCSK7, FERMT3, ZFAND2B, ARHGAP21, BCAS3, GRIK4, PALS1, SBF1, KCNE4,
AOPEP, TIMM17B, RET, LYN, HK1, ACOT2, SOCS1, RBL1, RIPK2, MAPK13, SP3, EIF4G2, OPRL1, PSMC6, FIGNL1, POLA2, COL7A1, SOAT1, RPS2, SERPINA6, NF1, GLI1, BPIFB1, CD300LB, KRT19,
CFP, SMARCC1, FCHSD2, WWP1, ADSS1, SERINC1, PRKCSH, ATOSA, H2AZ2, ACAA1, SP100, HIPK3, CCT8, CIITA, SUV39H1, PEX2, RPS13, TAPBP, OTUD1, PFKP, KCNMA1, ABCG8, MCM10, SRD5A1, CCL19,
HNRNPK, RAP1A, GREM1, NET1, HBA1, CLDN7, PPP2CB, ITPR3, UBD, MDH1, CYB5R3, GABRA1, DGKH, MPP2, FMN1, SLC39A3, LMTK1, ART3, SLC17A5, ADCY2, PLA2G2D, GDI1, BLTP3B, DIAPH3, EWSR1,
HDAC11, RAB40C, NAV3, ARFGEF3, C5AR1, RHBDF1, LIMK1, GALNT7, ATOX1, PFDN5, PATJ, CA8, HSD3B7, SCOC, HOMER2, PCOLCE2, KHDRBS1, CFHR1, P2RY6, PLEKHA5, PABPC4, IDS, WIPF1, ZBTB22, ASPNAT,
FMOD, STX1A, NOTCH2, GCHFR, CCN3, CH25H, CHRM3, IFI27, TPP1, GPT2, PER3, CCL8, NDUFS1, SPSB1, SERPINA1, UPP1, DECR1, ALDH1A2, EXO1, ACSL4, SMPD1, HLA-B, RGS1, CRISPLD2, NPY1R,
PLA1A, GRK5, MT1H, SLC5A3, CCNC, CLCN3, PSMC3, LAPTM5, TLR6, DUSP2, ENC1, BEX2, ANAPC1, RNF128, GGPS1, RNF19B, PURA, CETP, PIK3R2, GRIK5, KIF14, SGO2, CIT, NME3, ATP8A1,
UCN, SUB1, ACP1, MORF4L2, CDS1, RPS4X, HTRA3, AKR1C3, FEN1, F7, AGXT, OPTN, PHF20, RFC5, ADAM2, INHA, TAMALIN, CSAD, PICK1, TOP2B, SGCG, ADH6, DBN1, STX8, KIF22,
SYNGR3, DLAT, SLC30A4, KCNJ2, TREX1, G3BP2, FBXL7, IFNA1, PPP2R1A, OVOL1, CCHCR1, HPS5, TSPAN15, H4C12, ZFAT, ZEB1, CANX, OPRD1, HSD3B2, TIAL1, CNBP, CD58, FAM20C, TROAP, DARS1,
PLCG2, RGS17, ATP5PF, ARL6IP1, ABCD2, SDHD, GEMIN4, CLN8, MYO1D, CNN2, DHX58, GJA5, SERTAD2, TNFRSF14, DAO, PIK3CB, USP3, AKR1C1, LAMB1, NT5DC2, EMP3, KRT7, CCL1, MDH2, LSP1,
KCNQ1, ITGA5, BRAF, PROM1, FAAH, PLA2G4D, NRIP1, CSTB, GATA6, RBL2, NBN, COL12A1, AMACR, MRC1, BSG, ASPA, GDA, SLC25A10, PLN, ATP5F1C, ZFHX3, DAB1, MRAP, PCP4, ZBP1,
CTNND2, AGPAT2, CKAP2L, SP7, TNFSF13, NCF4, PTPRR, OAS2, RAB11A, SEMA3B, SEPTIN11, IQGAP3, VASN, SEC63, CASQ2, AGRP, KCNJ10, PTPN7, MIR27B, PAIP2, PROM2, TP53INP2, TERF1, MYOM2, NPRL3
